constitutive heterochromatin formation
Sus scrofa, Gene Ontology annotations

The compaction of chromatin into heterochromatin, a conformation that is refractory to transcription and in that involves the methylation of histone H3K9. Constitutive heterochromatin cannot be converted back to euchromatin, the transcriptionally-active conformation.

Identifier: GO:0140719
Synonyms: constitutive heterochromatin assembly
Parent terms: is a heterochromatin formation
Child terms with annotated genes: DNA methylation-dependent constitutive heterochromatin formation (25); pericentric heterochromatin formation (6); subtelomeric heterochromatin formation (6); transposable element silencing by heterochromatin formation (17)
Aspect: biological process
Evidence codes: IEA electronic annotation

Genes annotated directly: involved in, IEA (4):
MPHOSPH8, MORC2, ZNF512, PPHLN1

Further genes annotated to more specific terms (38):
- CENPV (centromere protein V)
- C6H19orf84 (chromosome 6 C19orf84 homolog)
- MBD1 (methyl-CpG binding domain protein 1)
- PIWIL2 (piwi like RNA-mediated gene silencing 2)
- EHMT2 (euchromatic histone lysine methyltransferase 2)
- PIWIL1 (piwi like RNA-mediated gene silencing 1)
- SIRT6 (sirtuin 6)
- SPOCD1 (SPOC domain containing 1)
- DNMT3A (DNA methyltransferase 3 alpha)
- SETDB1 (SET domain bifurcated histone lysine methyltransferase 1)
- HAT1 (histone acetyltransferase 1)
- HELLS (helicase, lymphoid specific)
- FKBP6 (FKBP prolyl isomerase family member 6 (inactive))
- MBD2 (methyl-CpG binding domain protein 2)
- SUV39H2 (SUV39H2 histone lysine methyltransferase)
- SUZ12 (SUZ12 polycomb repressive complex 2 subunit)
- TRIM28 (tripartite motif containing 28)
- DNMT3L (DNA methyltransferase 3 like)
- ATF7IP (activating transcription factor 7 interacting protein)
- SMARCA5 (SWI/SNF related, matrix associated, actin dependent regulator of chromatin, subfamily a, member 5)
- TNRC18 (trinucleotide repeat containing 18)
- MBD3 (methyl-CpG binding domain protein 3)
- DDX4 (DEAD-box helicase 4)
- SUV39H1 (SUV39H1 histone lysine methyltransferase)
- DOT1L (DOT1 like histone lysine methyltransferase)
- TDRD5 (tudor domain containing 5)
- TDRD9 (tudor domain containing 9)
- DAXX (death domain associated protein)
- ATRX (ATRX chromatin remodeler)
- RIF1 (replication timing regulatory factor 1)
- PPM1D (protein phosphatase, Mg2+/Mn2+ dependent 1D)
- BEND3 (BEN domain containing 3)
- SMYD5 (SMYD family member 5)
- TDRD1 (tudor domain containing 1)
- G2E3 (G2/M-phase specific E3 ubiquitin protein ligase)
- ZNF304 (zinc finger protein 304)
- DNMT1 (DNA methyltransferase 1)
- A0A5G2QN49
